Organism: Homo sapiens
Source: ChEA3 tissue library, heart
Content: genes co-expressed with the factor in samples of this tissue

Co-expressed genes (300):
EPHX3, GABRQ, TERT, TMEM125, KRTCAP3, ZFP42, CARMIL2, FOXA3, GLDC, KDF1, EPHA1, SEPHS1, PRKCG, AP1M2, FGF19, CBLC, GUCA1A, VRTN, MAD2L2, LARGE2, CRIPTO, LHFPL4, SYT6, NLRP2, MATK,
DPPA2, EEF1A1P17, CRYGEP, CYP2S1, NKX1-2, KCNQ2, CRIPTO3, L1TD1, CARMIL3, KIF5A, USP44, POU5F1, NLRP7, ZDHHC22, CKMT1A, RHOV, ETV4, P2RX2, SELENOV, GNG4, NMU, CLDN6, SALL2, ECEL1, CKMT1B,
ADGRG5, PRR35, CPNE9, RPSAP28, PHC1, FGF4, FAM220CP, RP11-240B13.2, DRAXIN, FCHO1, RP11-759L5.2, PMAIP1, TMEM132D, FA2H, LSR, RND2, NANOGP8, C19orf84, PALM3, PHF21B, FRAT2, CALB1, CRYBG2, CD24, PDZD4,
LEFTY1, CRABP1, PIPOX, ANKRD24, RP11-104D3.2, PKMYT1, UTF1, DNMT3B, SULT4A1, TEX19, SOX2, GPC2, RASAL1, AC104131.1, RP11-389O22.4, RPSAP11, SNRPA, CAMKV, CLN8, CDCA5, TCERG1L, ZNF589, CLDN3, LPAR2, RP11-296A18.5,
PSRC1, VASH2, RPL10L, ZSCAN10, NANOGP2, RP11-214N15.5, EEF1A1P15, CHEK2, SYNGR3, ALPG, RPS23P7, RPL4P3, ZNF296, RCC2, CFAP95, UBBP1, HTR3A, KLK8, RP11-388B24.4, GRB7, FAM120A2P, RP11-166J22.1, PRSS8, SEMA6A, SYN3,
LMTK3, SBK1, CNMD, PIF1, CDC20, CILP2, CRB3, FBXO2, ARHGEF16, PAK1, GABRA5, RP11-543B16.2, MAGEA4, RP11-307I14.2, MEIOB, FOXI3, ECEL1P1, HMGB3, HRH3, NUDT10, VSTM2B, DPEP3, GPR143, FGFR4, TTLL6,
PCSK9, SLC7A3, FOXB1, HTR2C, C2CD4C, FBL, NKAIN1, CNIH2, CRYGD, NUTM1, RNASEH2A, RP11-229A12.2, EFNA3, RP11-343B5.1, RPS6KA1, HES3, HHLA1, KCNG3, KREMEN2, TOP1MT, TUBB8P7, KRT8P5, EEF1A1P7, CLDN7, YBX2,
MFSD6L, FBXL16, RP11-204K16.1, FNDC11, HMGA1P1, RP3-406A7.1, RP11-640N20.6, PIM2, SLC4A11, DCAF12L1, GAL3ST1, HSP90AB1, DENND1C, RPL39L, ORC1, TUBB8, UNC5A, GPC4, MTA3, DAZL, POTEKP, DPPA5, TERF1, RPS15AP25, KLK13,
C1orf94, RP11-347C18.1, DBNDD1, AC068137.13, RP11-440K22.1, RP11-538P18.1, PABPC1L2B, RP11-126D17.1, MEF2B, C13orf42, CD164L2, TESMIN, PIMREG, CDC20P1, EEF1A1P12, TUBB4A, CTD-2061E19.1, CTC-458A3.1, PTMA, MAP7, RPS8P3, RP11-44N17.1, SPINT1, NPM1P50, RAD54L,
RP11-28P17.3, FAM131B, EEF1A1P27, RPL7AP38, ZNF581, TP73, UBE2SP2, HTR1D, NCAN, RPL17P20, SLC8A2, GAPDHP29, CENPH, GABRA3, PLK1, RPRM, GAPDHP63, SUSD3, TEDC2, ACTBP2, GAPDHP65, TAFA5, CTB-85P21.1, PLAAT5, RTP1,
EGR4, ESRP2, SALL3, GDAP1L1, AC104076.2, PNPLA5, VSIG10L, KDM2B, CHGA, MT1G, ZIC3, ZDHHC19, ABHD12B, RTN4R, TFAP2C, RBM46, AC016712.2, BRSK2, NPM3, TMEFF1, FKBP1B, EIF4E1B, RPL34P33, UNG, RP11-147K6.2,
RTBDN, SYT3, TSGA10IP, GDPD2, EEF1A1P24, RPL18P13, UBE2C, CAPG, AC022182.2, RPL7AP66, AC114755.4, SMIM24, ALPL, ACTL6B, CD19, GALNT3, AC108039.1, AEN, DRD4, ABRACL, C1QL2, KIF2C, FXYD7, HMGA1P6, MYBL2

Transcription factor: FOXH1 (forkhead box H1)
